Gene list: GOBP_POSITIVE_REGULATION_OF_PHOSPHORUS_METABOLIC_PROCESS
Species: Homo sapiens
Database: MSigDB 2026.2.Hs, GO biological process
Description: positive regulation of phosphorus metabolic process
Exact source: GO:0010562

Members (75):
ACSL3, ADCY10, ADCYAP1R1, APOC2, APP, ARNT, AVPR1B, BEND3, CAPN2, CD244, CHP1, DGKH, ENO1, ENPP7, FABP3, GAPDHS, GPER1, GUCA1A, GUCA1ANB-GUCA1A, HIF1A, HNF1A, HTR2A, HTR2B, HTR2C, IFNG,
IGF1, IL4, INS, INSR, LHCGR, MAP2K1, MLST8, MLXIPL, MTOR, NDUFC2, NR1H4, NTSR1, P2RX7, P2RY1, P2RY6, PDP1, PDPR, PFKFB1, PFKFB2, PFKFB3, PFKFB4, PID1, PINK1, PITPNM1, PITPNM2,
PLCH2, PPARA, PRKAA1, PRKAA2, PRKCD, PRKN, PRXL2C, PSEN1, PTH, PTH1R, RAB38, RPTOR, SLC4A4, SNCA, SPATA18, SRC, STAT3, TAFAZZIN, TIGAR, TMSB4X, TREM2, UCHL1, VCP, XBP1, ZBTB20
